# KLF3 (KLF transcription factor 3)

Organism: Homo sapiens
Source: ChEA3 tissue library, osteoblast
Content: genes co-expressed with the factor in samples of this tissue

Co-expressed genes (300):
KLF4, MDFIC, DOK6, RBMS1, CDC50B, ARHGAP21, PLCE1, FOXC1, ZNF664, BMS1P3, PLXNA2, USP25, RP11-96C23.11, OLFML1, SMIM14, LHFPL2, ALCAM, SCML2P2, POGLUT3, SLC5A9, UBTD2, KCND3, FAM20B, GPCPD1, NGEF,
ROCK2, CNTNAP2, GHR, RP11-266L9.6, IGFBP5, SYT11, BICRAL, C11orf87, RANBP9, SLC30A1, PRRX1, RP11-266L9.3, IGF1R, LMBRD1, PDE8B, NEK1, GALNT1, HDAC4, PLCL1, AHNAK, NAB1, TIMP2, TMOD3, CAMK1D, MID1,
SEC22C, RP11-310H4.6, CHRD, KAZN, SMARCA2, FXYD1, SLC2A12, SNX21, C6orf89, JAM3, SOS2, TRPA1, FBXL3, SESN3, PTPRG, ADIRF, LRRC8D, SLC35A1, ESYT2, MEGF9, BMI1, PCDHGB7, PGAP1, EYA4, RP11-30L15.4,
GABPA, ZNF501, ULK2, SESTD1, KIF28P, AUTS2, RSPO2, OLFML2A, HGSNAT, PI16, TEAD1, ZIC4, CHPT1, ARHGEF10, SLC12A1, TAS2R5, RASSF2, CTBP2, ZMYND11, MAP3K8, TMEM50A, GUCY1B1, FYRD1, PLPP3, DIXDC1,
ABCB6, PPM1A, ZC3H12B, PRKD3, PAM, MN1, FBXL7, SIK2, FAT4, ST6GALNAC2, ZBTB14, SH3D19, GPRC5A, XPOT, HSPG2, C22orf23, FBN1, TCEA1, MAP3K2, KIFAP3, GLG1, COL14A1, ARHGAP5, VAMP4, FLRT3,
SGMS1, FAM8A1, NHLRC2, WASL, CD47, FGF18, RP11-214K3.5, HTRA3, IQSEC1, RCBTB2, AMY2B, ZNF521, RNF13, TRIQK, KIAA0232, BMPR2, WNT9A, LPGAT1, AC069282.6, NAALADL2, LRP11, TMX4, SLC23A2, PER3, SKI,
ANK2, CLIP1, CCDC39, ECRG4, FRMD4B, RFX2, SULF2, ZBED3, SPPL2A, MYLIP, SMAD6, ALDH3A2, SENP7, VPS36, SCCPDH, WASF2, PSAT1, ID2, KDM1B, INSIG2, CYYR1, CA6, CEP126, PIWIL4, PLEKHA1,
ADCY2, ZNF704, ALG9, TFAMP1, FGF7, SOX6, ZNF441, TNXB, SETBP1, TMOD2, GMDS, NR1D2, JAKMIP3, GNB4, NR4A1, FPGT, CAMSAP2, CXXC5, KRAS, CYBRD1, LURAP1L, TMEM168, PABIR1, LEPR, MDGA1,
PAX1, ZNF25, AHNAK2, GNAL, TBC1D5, RP11-212D19.5, TMEM170B, RNASEL, CEP68, C5, DNAH10OS, NEO1, KLHL13, MFAP5, ZNF503, PAFAH1B1, NKAIN1, RAB30, DNAAF11, FCHO2, THPO, LATS1, DISP1, NPR3, TUBBP6,
EMC2, ABCC1, ZFTA, ECM2, HS6ST1, PABPC1P7, ITGBL1, RNF139, TOX, ADAMTS3, PDE8A, VWA5A, LAMP5, PEAK1, KBTBD7, INSYN1, IGF1, ZNF621, FMOD, SLC4A4, CCNI, NR3C1, SSPN, RAET1E, CASD1,
ELK4, DPP8, DNAJC27, SYBU, SGCB, KLF10, HEATR5A, MROH8, ARHGAP23, CCPG1, AHCYL2, DDAH2, TCF7L2, SLC25A43, ADD3, KLHL42, GPR78, LAMB2, GLIS2, KAZALD1, TRABD2B, BAG5, STK17A, SLC38A2, FBXW2,
KLF11, RCAN2, ARHGAP32, ARHGAP17, PALM, SAV1, THEM5, BTC, WDR35, ARL6, ZFP62, FBXO11, PDCD4, MLXIPL, DGKI, SLC30A4, PROSER2, STAG1, ZIC1, FEZ1, CPZ, PTPN21, CNTNAP5, TMEM43, HMGB3P7
